# PMC10838060__F1

Organism: Homo sapiens
Source: Harmonizome dataset PFOCR Pathway Figure Associations 2024
Set type: pathway
Association: protein-pathway associations extracted from figures in published literature
Measurement: association by literature curation

Molecular mechanism of the cGAS-STING pathway (Pathway Figure Optical Character Recognition, )

Genes (10):
IFI16, STIM1, TBK1, TEK, TLR4, TLR9, TRAF3, TRAF6, TRIM32, TRIM56

Study: PMC10838060
Link: https://pfocr.wikipathways.org/figures/PMC10838060__F1.html
